# positive regulation of binding

Organism: Homo sapiens
Source: Gene Ontology annotations
Aspect: biological process
Evidence codes: IDA direct assay; IMP mutant phenotype

Any process that activates or increases the rate or extent of binding, the selective interaction of a molecule with one or more specific sites on another molecule.

Genes annotated directly (2):
- DPH3 (diphthamide biosynthesis 3): involved in, IDA PMID:14980502
- RARA (retinoic acid receptor alpha): involved in, IMP PMID:20080953

Further genes annotated to more specific terms (39):
CLN5, SEPTIN14P20, GPSM1, PLAUR, GSK3B, MMP9, BMP4, TRIM21, POU4F2, POU4F1, SUMO4, EGF, MED25, RIPOR2, NVL, RB1, NIBAN2, GATA3, DTX3L, RIPOR1, IGF1, TXN, SIRT2, GTF2B, PYHIN1,
EDF1, FOXC1, HMGB1, USP9X, IDE, TRIM6, AKTIP, SKI, H1-0, PARP9, RAPGEF2, HES1, DDX11, KDM4D

Identifier: GO:0051099
Synonyms: up regulation of binding; up-regulation of binding; upregulation of binding
Parent terms: is a positive regulation of molecular function; is a regulation of binding
Child terms with annotated genes: positive regulation of protein binding (9); positive regulation of chromatin binding (5); positive regulation of DNA binding (21); positive regulation of GTP binding (1); negative regulation of guanyl-nucleotide exchange factor activity (3); positive regulation of RNA binding (1)
